Organism: Homo sapiens
Source: miEAA, miRTarBase mature

microRNAs (21):
hsa-let-7a-2-3p, hsa-let-7g-3p, hsa-miR-101-3p, hsa-miR-1183, hsa-miR-124-3p, hsa-miR-1277-5p, hsa-miR-1278, hsa-miR-190a-3p, hsa-miR-3171, hsa-miR-329-3p, hsa-miR-340-5p, hsa-miR-362-3p, hsa-miR-3941, hsa-miR-424-5p, hsa-miR-4789-3p, hsa-miR-4789-5p, hsa-miR-5011-5p, hsa-miR-5580-3p, hsa-miR-5683, hsa-miR-603, hsa-miR-8485

microRNA set: PIAS1
